Human T-lymphotropic virus 2 p21E envelope protein
Homo sapiens, Enrichr library Virus-Host PPI P-HIPSTer 2020

Set type: human proteins that interact, or are predicted to interact, with a virus or viral protein
Resource: http://phipster.org/

Genes (43):
APOA4, APP, ATM, BAG3, BIN1, CBL, CDK2, COQ7, CUL3, CUL4B, DNM1, DSP, DYNC1H1, EFS, EP300, ESR1, EZR, GRB2, GRK2, HGS, HMOX2, HSCB, HSPA4, IGSF8, IL12B,
MARVELD2, OR10H3, OR10J1, OR51G1, OR5T1, OR6S1, PIK3R1, PIK3R3, PLS3, SDHD, SNX6, SOX2, SPTAN1, SRC, STAT1, STAT3, STX10, STX6
